# body dysmorphic disorder

Organism: Homo sapiens
Source: Harmonizome dataset DISEASES Text-mining Gene-Disease Association Evidence Scores
Set type: disease
Association: gene-disease associations from automated text-mining of biomedical literature
Measurement: association by text-mining

A somatoform disorder that involves an excessive concern about and preoccupation with a perceived defect in his or her physical features (body image). (Human Disease Ontology, DOID_0060163)

Genes (40):
SLITRK1, ATP5PD, GLYATL1, GPC6, KCNJ16, FDXR, GPC3, PTER, RAI1, GRIN2C, SMCP, ARSL, SLC25A19, AMER1, TSN, SUMO3, GPC1, SUMO2, TFCP2, PAX9, SEPTIN9, SLC16A2, MAOA, NPHP1, MARK2,
SNRPN, PHYH, AFF2, PPIG, FOXL2, PYY, CYP2C19, CYGB, CYP1A2, GNAS, SLC6A4, PTH, LMNA, NPY, PTPN11
